# GOBP_CELLULAR_RESPONSE_TO_XENOBIOTIC_STIMULUS

Organism: Mus musculus
Source: MSigDB 2026.2.Mm, GO biological process

cellular response to xenobiotic stimulus

Members (206):
Gstp1, Gstt1, Slco1b2, Vkorc1, Rbm22, Dpyd, Cyp2c40, Kcne2, Abcc9, Slc18a2, Rbbp9, Kcnq3, Aldh2, Pon3, Nr1i2, Cyp2d34, Slco1a1, Cyp2c50, Myc, Abcb11, Cyp2a12, Abca1, Gstm7, Cyp2b23, Cyp1b1,
Rb1, Cyp3a16, Sufu, Prkaa2, Sult2a1, Prkaa1, Cyp2t4, Aadac, Ren1, Gas6, Adipoq, Serpine1, Sult1a1, Cyp2s1, Cyp2j7, Cyp2a4, Hnf4a, Sult2a6, Crhbp, Blm, Sult2a2, Nos2, Mef2c, Ppp1r14a, Rorc,
Uchl1, Bphl, Ccl2, Rnf149, Ppp1r9b, Cyp2c65, Cers1, Htr1b, N6amt1, Cyp2b13, Abhd10, Cyp2j6, Cyp2b9, Rora, Cyp2b10, Cyp2f2, Mir7116, Prnp, Nfe2l2, Gstm4, Cyp2j8, Aox3, Aip, E2f1, Cyp2e1,
Gstp3, Kcnq1, Acaa1b, Cyp2c68, Abcc1, Cyp2ab1, Mcm7, Aox4, Cyp2r1, Slco1a6, Sult2a8, Cyp2j12, Guk1, Cyp2c69, Acer2, Cyp2c29, Cyp1a2, Mylk, Edn1, Ankrd1, Aox2, Nkx3-1, Gsta5, Gsta2, Trp53,
Aim2, Cyp2d10, Cyp2c70, Aox1, Nudt15, Cyp2c23, Cad, Sult2a4, Mcpt1, Gsta3, Gstm5, Kcnh2, Ahrr, Fmo3, Cyp2c67, As3mt, Sox10, Fmo5, Cbr1b, Ccl4, Abcc2, Sult2a3, Akap5, Cyp2d11, Tpmt,
Fmo1, Itgb3, Il1b, Fmo4, Cyp3a44, Gstm3, Pde4b, Gsta1, Recql5, Cyp2c66, Ugt1a6a, Cyp2d22, Gsta4, Ugt1a6b, Ugt1a1, Cyp2c54, Nr1h4, Acsl1, Fancb, Cyp2c39, Prkce, Braf, Crkl, Sult1b1, Ugt2b1,
Gsto2, Cyp2a5, Ppm1e, Gsto1, Upp2, Tfrc, Ahr, Gpld1, Cyp2d26, Cyp2j5, Slamf8, Sult1c1, Cyp2u1, Sult2a7, Cryz, Cyp2c55, Cyp4f15, Ugt2a3, Cyp26b1, Fmo6, Kcnq2, Cyp3a41a, Cyp2c38, Asic2, Pcna,
Cyp3a11, Akr1c12, Grin1, Cyp46a1, Cd69, Cyp2b19, Ppp1r12a, Pde4a, Cyp4b1, Fbp1, Nceh1, Cbr1, Cyp1a1, Cyp2d9, Kcnc1, Gstp2, Gstm2, Fmo2, Gstm1, Cyp2c37, Ppm1f, Akr1c13, Ugt2b34, Nos1, Ugt2a2,
Cyp26a1, Sult2a5, Wnk4, Acaa1a, Ugt2a1, Cyp2w1

Exact source: GO:0071466
